Organism: Homo sapiens
Source: Enrichr library Virus-Host PPI P-HIPSTer 2020
Set type: human proteins that interact, or are predicted to interact, with a virus or viral protein
Resource: http://phipster.org/

Genes (37):
- APP (amyloid beta precursor protein)
- ARHGEF4 (Rho guanine nucleotide exchange factor 4)
- ATM (ATM serine/threonine kinase)
- BRCA1 (BRCA1 DNA repair associated)
- CSNK2A1 (casein kinase 2 alpha 1)
- CTNNB1 (catenin beta 1)
- ELAVL1 (ELAV like RNA binding protein 1)
- EP300 (EP300 lysine acetyltransferase)
- EZR (ezrin)
- FN1 (fibronectin 1)
- GRB2 (growth factor receptor bound protein 2)
- MSN (moesin)
- NPM1 (nucleophosmin 1)
- PFAS (phosphoribosylformylglycinamidine synthase)
- RAD23B (RAD23 nucleotide excision repair protein B)
- SFN (stratifin)
- SQSTM1 (sequestosome 1)
- SRC (SRC proto-oncogene, non-receptor tyrosine kinase)
- STAT1 (signal transducer and activator of transcription 1)
- STAT3 (signal transducer and activator of transcription 3)
- SUMO1 (small ubiquitin like modifier 1)
- SUMO2 (small ubiquitin like modifier 2)
- TAP2 (transporter 2, ATP binding cassette subfamily B member)
- TERF1 (telomeric repeat binding factor 1)
- TERF2 (telomeric repeat binding factor 2)
- TK1 (thymidine kinase 1)
- TRIM28 (tripartite motif containing 28)
- UBC (ubiquitin C)
- UBD (ubiquitin like modifier D)
- VCAM1 (vascular cell adhesion molecule 1)
- VCP (valosin containing protein)
- YWHAB (tyrosine 3-monooxygenase/tryptophan 5-monooxygenase activation protein beta)
- YWHAE (tyrosine 3-monooxygenase/tryptophan 5-monooxygenase activation protein epsilon)
- YWHAG (tyrosine 3-monooxygenase/tryptophan 5-monooxygenase activation protein gamma)
- YWHAH (tyrosine 3-monooxygenase/tryptophan 5-monooxygenase activation protein eta)
- YWHAQ (tyrosine 3-monooxygenase/tryptophan 5-monooxygenase activation protein theta)
- YWHAZ (tyrosine 3-monooxygenase/tryptophan 5-monooxygenase activation protein zeta)

Gene set: Human papillomavirus type 144 replication protein (gene: E1)
